# Stargardt disease

Organism: Homo sapiens
Source: Enrichr library Rare Diseases AutoRIF Gene Lists
Set type: genes associated with a disease
Resource: https://amp.pharm.mssm.edu/geneshot/

Genes (164):
AARS1, ABCA1, ABCA4, ABCA7, ABCG5, ABCG8, ABO, ADRA2A, ADRA2C, AIPL1, ALK, AMT, ARMS2, ATG7, ATR, BAX, BEST1, BOK, C1QTNF5, C3, CACNA1F, CASP3, CBLN1, CCL11, CCL2,
CCL22, CCL3, CCL4, CCL8, CCR2, CCR3, CD59, CDH3, CEP290, CFH, CFP, CFTR, CHM, CIC, CLN3, CNGA3, CNGB3, COIL, COL11A1, COL11A2, CRB1, CRP, CRX, CX3CR1, CXCL10,
CYP2C9, DCPS, DDIT3, DR1, DRAM1, DTL, E2F2, EFEMP1, EIF2AK3, ELOVL1, ELOVL4, ERG, EVC, EYS, FAS, FGF2, FGFR1, FRY, FST, GABRR1, GALE, GAN, GFAP, GLS, GNAT2,
GPR143, GRM6, GUCY2D, HDAC6, HEPH, HERPUD1, HMOX1, HRC, HTR2A, IL18RAP, IL1B, IMPDH1, IMPG1, IRF3, KIT, LCN2, LRAT, MAF, MAG, MALL, MCOLN1, MERTK, MIP, MITF, MT-ND4,
MTOR, MYO3A, MYO7A, NF1, NGFR, NMNAT1, NPC1, NPS, NR2E3, NRL, NTRK1, NUCLEOLIN, OMD, OTX2, PCARE, PDE6B, PDE6H, PELO, PGD, PIKFYVE, PNPLA6, POLE, PPCS, PRL, PROM1,
PRPF3, PRPF8, PRPH, PRPH2, RAN, RBP4, RDH12, RDH8, RELA, REN, RET, RHO, RP1, RPE, RPE65, RPGR, RPGRIP1, RPN1, RS1, SERP1, SMPD1, SOD1, SOD2, STS, TERT,
TES, TF, TG, TIMP3, TLR2, TLR4, TLR6, TNF, TOPORS, TRPM1, TTR, TYR, UBC, USH2A
